Organism: Homo sapiens
Source: miEAA, GO Annotations indirect mature

microRNAs (64):
hsa-miR-101-5p, hsa-miR-10a-5p, hsa-miR-1202, hsa-miR-122-5p, hsa-miR-125a-5p, hsa-miR-1264, hsa-miR-1267, hsa-miR-129-5p, hsa-miR-143-5p, hsa-miR-148b-5p, hsa-miR-1539, hsa-miR-186-3p, hsa-miR-210-3p, hsa-miR-2114-5p, hsa-miR-3074-5p, hsa-miR-3135b, hsa-miR-3193, hsa-miR-3194-3p, hsa-miR-3606-3p, hsa-miR-361-5p, hsa-miR-3617-3p, hsa-miR-3652, hsa-miR-367-5p, hsa-miR-3672, hsa-miR-374a-3p,
hsa-miR-3944-5p, hsa-miR-3972, hsa-miR-421, hsa-miR-4277, hsa-miR-4282, hsa-miR-431-5p, hsa-miR-4310, hsa-miR-4423-5p, hsa-miR-4430, hsa-miR-4677-3p, hsa-miR-4679, hsa-miR-4733-5p, hsa-miR-4755-3p, hsa-miR-5006-5p, hsa-miR-504-3p, hsa-miR-513a-3p, hsa-miR-513c-3p, hsa-miR-520d-5p, hsa-miR-524-5p, hsa-miR-548az-5p, hsa-miR-548n, hsa-miR-548t-5p, hsa-miR-5588-3p, hsa-miR-5691, hsa-miR-5698,
hsa-miR-605-5p, hsa-miR-6068, hsa-miR-6501-5p, hsa-miR-6805-3p, hsa-miR-6807-5p, hsa-miR-6814-5p, hsa-miR-6847-3p, hsa-miR-6864-3p, hsa-miR-6872-3p, hsa-miR-6874-3p, hsa-miR-7152-5p, hsa-miR-7157-5p, hsa-miR-744-3p, hsa-miR-8055

microRNA set: negative regulation of chemotaxis (GO:0050922)
